Set: olanzapine
Species: Homo sapiens
Database: Harmonizome dataset GeneRIF Biological Term Annotations
Description: A benzodiazepine that has formula C17H20N4S. (Chemical Entities of Biological Interest Ontology, CHEBI_7735)
Set type: biological term
Association: gene-biological term associations from literature-supported statements describing functions of genes
Measurement: association by literature curation

Genes (14):
NRG1, CNR1, HTR2C, ANKK1, DRD2, HTR2A, ABCB1, CYP3A5, LEPR, DTNBP1, GRM3, LEP, UGT1A4, SULT4A1
